combined oxidative phosphorylation deficiency 33
Caenorhabditis elegans, Alliance of Genome Resources disease annotations

A combined oxidative phosphorylation deficiency that has material basis in homozygous or compound heterozygous mutation in the C1QBP gene on chromosome 17p13.2.

Identifier: DOID:0111495
Synonyms: C1QBP-related condition; COXPD33
Parent terms: is a autosomal recessive disease; is a combined oxidative phosphorylation deficiency
Evidence codes: IEA electronic annotation

Associated genes (1):
- cri-3 (Conserved regulator of innate immunity protein 3): implicated via orthology, IEA based on C1QBP (Hsa)
